# Ornithine degradation

Organism: Mus musculus
Source: PANTHER Pathway, Enrichment Map gene sets
Note: members projected from human orthologs

Genes (3):
Azin2, Azin1, Odc1

Identifier: P02758
